inviable after spore germination with elongated germ tube and cell lysis
Schizosaccharomyces pombe, PomBase single-locus phenotype annotations

A phenotype in which a spore germinates to produce an elongated germ tube, but does not go on to form a viable dividing cell, and instead lyses.

Identifier: FYPO:0002294
Synonyms: inviable after spore germination with elongated cell and cell lysis; inviable after spore germination, without cell division, with elongated germ tube and cell lysis; inviable germinated spore with elongated germ tube and cell lysis; lethal after spore germination with elongated germ tube and cell lysis; lysed cell after spore germination with elongated germ tube
Parent terms: is a vegetative cell lysis; is a inviable after spore germination, without cell division, with elongated germ tube

Genes whose perturbation gives this phenotype (7):
- cdc14 (SIN component Cdc14): cdc14delta (deletion, microscopy) PMID:23697806
- cdc7 (serine/threonine protein kinase SIN pathway Cdc7): cdc7delta (deletion, microscopy) PMID:23697806
- etd1 (Spg1-binding protein Etd1): etd1delta (deletion, microscopy) PMID:23697806
- mob1 (Sid2-Mob1 kinase complex regulatory subunit Mob1): mob1delta (deletion, microscopy) PMID:23697806
- rng3 (UCS-domain protein Rng3): rng3delta (deletion, microscopy) PMID:23697806
- sid2 (serine/threonine protein kinase (NDR family) Sid2): sid2delta (deletion, microscopy) PMID:23697806
- spg1 (GTPase Spg1): spg1delta (deletion, microscopy) PMID:23697806
